Organism: Homo sapiens
Source: Harmonizome dataset GeneRIF Biological Term Annotations
Set type: biological term
Association: gene-biological term associations from literature-supported statements describing functions of genes
Measurement: association by literature curation

Genes (14):
GSTT1, MIR217, PRSS1, SPINK1, CD4, RAC1, VEGFC, CFTR, MIR490, NEAT1, MIR4792, AURKA, MIR363, MIR137

Gene set: shsow
